Organism: Homo sapiens
Source: Enrichr library BioPlex 2017
Set type: proteins that physically interact with the named protein or belong to its complex
Resource: http://bioplex.hms.harvard.edu/

Genes (35):
SUPT16H H2AX H2AC21 ZNF428 RAD23B SDC2 SSRP1 WDR76 MACROH2A2 NAA40 APLF TSEN2 H2BC17 RNF146 PARP2 ALX3 CSNK2A2 RPA2 H2AC11 H3C1 APOBEC3C MACROD1 MACROH2A1 CETN3 POLB
CETN2 CETN1 RPA4 CHD1L H2BC1 H2BC5 PARP1 XRCC6 H4C14 SPIN2B

Gene list: XPC
